MP_ABNORMAL_MITRAL_VALVE_MORPHOLOGY
Mus musculus, MSigDB 2026.2.Mm, Mammalian Phenotype Ontology

any structural anomaly of the valve that is located between the left atrium and the left ventricle of the heart, and contains two cusps, the anterior cusp and the posterior cusp, attached to the outer fibrous ring (annulus)

Exact source: MP:0000286

Members (40):
Nf1, Ntrk3, Efnb2, Rxra, Kl, Cybb, Arsb, Ptpn11, Megf8, Galnt1, Idua, Gja5, Tnf, Hbegf, B9d2, Tns1, Mrgprd, Ntf3, Xpnpep1, Sh3pxd2b, Smad6, Flna, Pierce1, Adam17, Hey2,
Fbn1, Cxcr4, Dchs1, Tgfb2, Efna1, Tll1, Dzip1, Pdlim7, Ccn1, Nfatc1, Adam19, Dock1, Foxm1, Kdm1a, Dnah11
